GO term: B-WICH complex
Species: Gallus gallus
Database: Gene Ontology annotations
Description: A chromatin remodeling complex that positively regulates histone H3 acetylation, in particular H3K9, by recruiting histone acetyltransferases to rDNA gene regions. Located in the nucleolus where it assembles on RNA Polymerase I (Pol I) and possibly on RNA Polymerase III (Pol III) promoter and coding regions during early G1 phase and activates the post-initiation phases of Pol I transcription. May also activate RNA Polymerase II (Pol II) gene transcription. In mammals, B-WICH contains the WICH complex core of BAZ1B and SMARCA5, additional protein subunits and possibly rRNAs. Although it contains several catalytic subunits it is not clear which functions are carried out by the complex itself.
Identifier: GO:0110016
Parent terms: is a SWI/SNF superfamily-type complex; part of nucleolus
Aspect: cellular component
Evidence codes: IEA electronic annotation

Genes annotated directly: part of, IEA (5):
MYBBP1A, SMARCA5, ERCC6, BAZ1B, SF3B1
